Organism: Homo sapiens
Source: Enrichr library BioPlex 2017
Set type: proteins that physically interact with the named protein or belong to its complex
Resource: http://bioplex.hms.harvard.edu/

Genes (24):
- LOC100507680
- GP1BB (glycoprotein Ib platelet subunit beta)
- LMF2 (lipase maturation factor 2)
- SGPP1 (sphingosine-1-phosphate phosphatase 1)
- FADS1 (fatty acid desaturase 1)
- FAM241B (family with sequence similarity 241 member B)
- TTC17 (tetratricopeptide repeat domain 17)
- ENTPD4 (ectonucleoside triphosphate diphosphohydrolase 4)
- EPHB4 (EPH receptor B4)
- SLC47A1 (solute carrier family 47 member 1)
- HMBS (hydroxymethylbilane synthase)
- TMEM39A (transmembrane protein 39A)
- ERMP1 (endoplasmic reticulum metallopeptidase 1)
- ALG9 (ALG9 alpha-1,2-mannosyltransferase)
- CCPG1 (cell cycle progression 1)
- CNNM1 (cyclin and CBS domain divalent metal cation transport mediator 1)
- KCNQ5 (potassium voltage-gated channel subfamily Q member 5)
- SLC7A2 (solute carrier family 7 member 2)
- FZD6 (frizzled class receptor 6)
- GRAMD1A (GRAM domain containing 1A)
- BSCL2 (BSCL2 lipid droplet biogenesis associated, seipin)
- ABCB8 (ATP binding cassette subfamily B member 8)
- GPHRB (golgi pH regulator B)
- MIA3 (MIA SH3 domain ER export factor 3)

Set: GABRE
